Organism: Homo sapiens
Source: ChEA3 tissue library, lung
Content: genes co-expressed with the factor in samples of this tissue

Co-expressed genes (300):
GP2 STARP1 SNRPGP13 RP11-586D5.3 LRRTM3 RP11-317G22.2 RPS15AP3 RP11-750I4.2 OSTCP2 PTP4A1P1 NUP210P1 RP11-709P2.1 AKIRIN1P2 LILRP1 KRT82 LUZP6 RPS6P2 ARMH2 RPS17P13 OR2A5 RP1-125I3.4 RP5-1057J7.1 RP11-20P5.2 TRIM74 XXYAC-YRM2136_A.2
RP11-690D19.1 TRAJ41 PHB1P1 RP11-216N21.1 OR11H1 SIRPAP1 RP11-819M15.1 UROC1 ABC7-42391500H16.4 RPL12P41 CKS1BP7 AC009963.5 ADAM20P3 KCNU1 KIF25 RPL32P9 RP11-6K23.1 CTD-2200P10.1 CNGA3 TRAV27 RP1-52D1.1 RPL31P35 ESRRB GPR42 RPL23AP91
RP11-420H19.3 ARSF FAM106C FFAR3 IL13 LILRA2 CTD-2090I13.3 AC112497.1 RP11-244E17.1 PSMC1P2 AC072052.7 ZNF502 RP5-890O15.3 FABP2 SCGB2A1 FKBP6 RP11-391J13.1 MAP3K15 ZEB2P1 CACNB2 PRG2 RPL7AP8 RP11-564C4.4 PATE2 RPS20P24
CTAGE9 TOMM20P1 AC093142.2 AC009414.1 TMEM229A CALCA FAM9B RPL12P25 RP11-522B15.1 RPL7AP26 CTB-167G5.3 INGX RP11-6C10.1 TRDJ2 AC055733.1 RPS3AP43 CTD-2375G15.1 ORC2 TTLL1 TMEM210 OSTCP8 ATG4D AGXT HRH3 RTBDN
C10orf71 SHCBP1L UMODL1 AC007163.1 IGHVII-23-1 GRM4 PPIAP1 BTF3P4 CTD-3107M8.2 TMEM239 HMGB1P17 FNTAP1 RPL31P63 RP1-140J1.4 LDHAL6A AL590235.1 IL22 RPS6KL1 SCN10A FAM163A RP11-1081K18.1 SLC30A10 RP11-734J24.1 RIBC2 RP11-183G22.1
RP11-1415C14.4 FCAMR TBC1D27P STPG2 HDC KCNC2 RPS2P24 DSTNP4 IL23A EEF1A1P21 RPL36AP40 AMBRA1 TMCO2 RP11-496H15.2 LPO CIMIP5 TRPM6 WDR97 RPS27AP2 RPL17P50 HRG TAC4 LURAP1 ATCAY ATP1B2
FBXO24 RAET1K GAPDHP27 MTUS2 AC107081.1 CTD-2576F9.1 RP11-266I3.1 ARL4AP2 RP4-576H24.4 RP11-64D22.1 RP1-217P22.2 CXorf58 RP3-423B22.5 AC004692.5 RASA4CP RPL23AP48 MKRN9P STRC XXBAC-BPG32J3.22 TCP11L2 RP4-756H11.5 RP11-382N13.1 RPL30P11 RP11-480I12.9 RPL12P44
RPL21P3 RP11-452G18.2 CRHR2 AL356585.1 AL356585.2 POU6F2 SYT5 EBI3 RAB39B CCDC158 TRBJ1-1 PSME2P2 TPTE2P6 ZNF396 RP11-256K7.1 EIF1P2 NARF ZNF835 PCDHGA8 TUNAR NAT16 AC005086.2 TMEM105 NR1I3 RP11-543B16.1
PTGDR2 FNTA RP11-231P20.2 HCRT RPL21P8 RPL7P10 RP11-1081M5.3 AC012065.5 ZNF749 COLEC11 TMEM132B RP13-15M17.1 ADARB2 RP11-730G20.2 RPS10P3 RP13-258O15.1 RP11-274E7.2 RP11-767L7.1 PCK1 AL691477.1 LA16C-431H6.6 RPL31P58 TOR2A CH17-124M20.1 RP11-16F15.2
RP11-3L10.3 AC109486.1 FGD5P1 GAPDHP38 KRT18P24 MUC3A RP11-307L3.2 USP29 ZNF99 MAPK8IP2 CFAP96 ZNF517 TOMM20P4 RPS20P2 RPL32P34 LIPT1 PRDM14 NANOG GS1-124K5.2 ZIK1P1 CDKL3 CH17-60O17.11 IGHVII-44-2D CABP1 APOC2
OBP2A GUSBP3 SPMIP5 RP11-809N15.3 HERC3 RPS4XP8 NIM1K C16orf82 RP5-1198O20.5 CTD-2521M24.4 XAGE5 RP11-367H5.8 SLCO5A1 PCDH11X MLANA ZIM3 LYPLA1P2 IL17RB RP11-583F2.1 DNAAF6 DHODH AC129492.1 AC024560.3 FAM227B KCNA7
NCR2 GAPDHP20 GRM7 CREG2 RP11-247I13.3 MYT1 NAALADL1 TCF23 AKR7L C9orf85 PITX2 CISD2 AL354828.1 RPL21P7 TMC2 AL138479.3 AGBL4 HOGA1 GAPDHP37 SLC38A8 RPL32P29 ZNF169 RPS18P13 RP11-347J14.4 ZNF695

Transcription factor: FOXI3 (forkhead box I3)
